hypomyelinating leukodystrophy 8
Mus musculus, Alliance of Genome Resources disease annotations

A hypomyelinating leukodystrophy characterized by autosomal recessive inheritance of early childhood onset of cerebellar ataxia, mild intellectual disabilities associated with diffuse hypomyelination and variable development of oligodontia and/or hypogonadotropic hypogonadism that has material basis in compound heterozygous mutation in the POLR3B gene on chromosome 12q23.

Identifier: DOID:0060797
Synonyms: 4H leukodystrophy 2; cerebellar hypoplasia with endosteal sclerosis; endosteal sclerosis-cerebellar hypoplasia syndrome; HLD8; hypomyelinating leukodystrophy 8 with or without oligodontia and-or hypogonadotropic hypogonadism
Parent terms: is a autosomal recessive disease; is a cerebellar ataxia; is a hypomyelinating leukodystrophy; is a osteosclerosis; is a Neurodevelopmental Disorders
Evidence codes: IEA electronic annotation

Associated genes (1):
- Polr3b (polymerase (RNA) III (DNA directed) polypeptide B): implicated via orthology, IEA based on POLR3B (Hsa)
